Organism: Homo sapiens
Source: Enrichr library DisGeNET
Set type: genes associated with a disease
Resource: https://www.disgenet.org

Genes (1670):
MIR21, SAMD12, ZBTB7C, CYP3A4, ALDH7A1, ADCYAP1, G6PC1, ADAMTS9, ABCB1, HCAR2, NFE2L1, TXNRD2, GRN, CD247, GJA4, UCP2, EXT2, EGR4, LY75-CD302, LARS1, MIR10B, AGTR1, GEM, SGMS2, PHOSPHO1,
SHBG, HK1, ITGAM, IRS2, ISL1, KCNJ9, GNB3, ATXN1, COX10, AQP7, MIR7704, FAIM2, VWF, GHSR, MMP9, RXRG, TLR9, HLA-DRA, PRKAA1, GH2, CCHCR1, LINC01194, CRABP2, CAPN9, NECTIN2,
TAS2R13, RYR2, ABCG5, AQP2, GDAP1L1, BW61, CAPN1, TCF7, DGKD, KLRK1, CXCL8, IL6ST, C5AR2, DBP, CLOCK, POMC, CES1, BRD2, PTPN9, VPS33B, ACLY, ECE1, ZNF775, HLA-DQA2, NRXN1,
PTGS2, EPO, THBD, BCL11A, NQO1, LPAR1, FABP3, MIR487B, CASR, PLXNA2, RIT2, LIPC, GPSM1, TGFBR2, HGF, NOS1AP, NOD2, RORC, TCF4, ANKRD23, MC5R, TRDN, APOE, SERPINF1, NPR3,
GPD1, API5, LGR5, TIMP2, APOL1, CXCL12, IGAN1, NNMT, GSTM1, OGG1, CHN2, NAT2, MIR203A, MT-CO1, SERPINE1, AQP9, BACE1, GPD2, EFNB2, RENBP, TERF1, SBNO2, KIF11, LTA, SLC27A6,
IL13, GPR119, KCNJ15, PDHX, PCK2, SOD1, TMEM11, DIO2, MIR143, PAM, DMAP1, TCF7L2, NOTCH2, MIR8061, ALOX5, FAF1, ADIPOR2, CAPN2, GSTT1, LOC102723407, BCAT1, TAS1R3, ST6GAL1, MIR1249, PPP1R3A,
GGT1, MT-CO3, KCNB1, KEL, MYLIP, MIR339, IL2RA, PAX6, HLA-C, CDK4, SSR1, CPEB3, SDHAF4, GJD2, OASL, DEFB103B, STARD9, CYP27B1, NR4A3, BAX, HNF1A, IRX3, PLA2G6, SMAD5, F5,
RBMS1, PSEN1, PPARA, LRP5, MIR145, PTMAP4, NKX6-1, FSCN3, IGFBP2, NR3C1, SQSTM1, RETN, ADORA3, ENPP1, PROCR, AKNAD1, JADE2, ATP2A2, APOM, PDK4, EXOC3L2, EPAS1, REN, RAPGEF1, YY1,
PLD1, GATA4, NCR1, IGF1, GP6, ITGA2, KLRC4-KLRK1, PSMA6, TNFRSF1A, IL1B, ZGLP1, IP6K1, TP53INP1, IRAK1, ENSA, PCK1, LPA, GTF3A, EBI3, MC4R, CUBN, DMD, LOC100506248, CP, MIR33B,
IGH, CISD2, CDKN1A, HP, IGFBP3, NEUROD1, SESN2, HPSE, ACD, CACNA1E, LGALS16, SNAP23, MTNR1B, GDF15, AHI1, BMP4, MTOR, GPRC5B, ACACB, TIMP3, CAPN10, SLC6A20, DQX1, GABPA, HLA-DRB5,
C2CD4B, MEFV, FAAH, JPH3, RUNX2, TLR4, FRY, IAPP, MSMO1, CCDC149, PDLIM5, FBN1, PEPD, FXN, MT-ND6, SESN1, AGPAT1, TLR5, TERC, CELSR2, BMS1, HOOK2, NCOA5, APOA5, KCNA3,
CISD1, PTH, POTEF, SLC6A4, MOK, ZBED3-AS1, SRR, FOXC2, ATF6, NCOR2, MIR335, NFKB1, MIR661, LY75, SGCG, EPHX1, TLR10, LINC01426, PLEKHA1, AHR, PLG, IARS1, CASP8, SLC6A2, MAP6,
RPS6KA3, TPD52, IRS1, GOT2, GATA6, FMO3, PSMD6, HPX, ITGA1, B2M, CAD, CETP, CLCN5, EDNRA, FGFR1, HSPB3, FCP1, FGF21, CASQ1, NSA2, MAPK14, TLR2, MT-ND4, NRF1, TSC22D1,
CNDP1, NEGR1, SELE, SNX7, BEST1, C1QTNF3, RBP4, MAGI2, SLC30A5, LIPG, TIMM44, TRPC1, CTSH, TMEM163, SDS, NPRL3, PAX4, ARAP1, COL6A3, CNNM1, GHRL, SLC27A1, CCND2-AS1, NR0B2, KCNQ1,
HRAS, SULF2, DICER1, HPGDS, CHGA, ACTB, IL4, COX4I1, MIR628, BCL9, CYP2R1, UNC5D, TNFRSF12A, CFH, CXCL10, GABRG3, TNKS2, GCGR, CCND2, APLNR, MBL2, MAPK8, STX1A, SLC39A1, SERPINA12,
DECR1, BIRC8, SLC30A8, SLC33A1, MIR107, IL6, SAT1, SOCS3, RPSAP52, SFRP5, SLC22A12, MIR483, GGT2P, FOXA2, ZNF239, ITLN1, HIRA, FGFR4, ABCB9, MBOAT4, TAS1R2, NOS1, KCTD15, SLMAP, PLN,
ADCY3, MUC5B, CAMTA1, IGF1R, NHS, MT-TE, ACAT1, ADA, ABCG2, MIP, VEGFC, ADORA2B, NBEAL2, DACT1, IL18, MIR486-1, APOC3, MIR130A, HBFQTL2, NPY2R, ANGPTL8, SLC27A4, CYBA, MRAS, DCX,
XBP1, ATM, PLA2G4A, VKORC1, LARP1BP2, SLC3A2, JAZF1, DARS2, LARP6, IL23R, ZFP36, CIB1, FGF19, NPR2, ALB, PINK1, F11R, MIR423, CX3CL1, TRIOBP, SLC5A4, CD14, IL1R1, GRK2, PCSK9,
ACACA, RBM45, MT-CYB, SNHG17, RAD1, REG3A, RAI1, SH2B1, LINC-ROR, COBLL1, ABO, HMGB1, WNT5B, SLCO1A2, NPC2, MFAP1, TNFRSF11B, LARS2, ATP5PO, PNLIP, MMAB, FAS, TXN, C2CD4A, LY6G6E,
SGCD, NKRF, CHRNB4, MIR6803, MIR485, OPRM1, CYP2C18, CPT1A, TNMD, MIR27B, WFS1, ANXA1, PBX1, MMP1, UGGT2, FCHSD2, ROCK1, CAV1, DNER, IL5, TRBV7-8, LINC02484, LILRB1, PTPRU, MIR204,
PLEK, GFPT2, ADH1B, MIR375, TXNL4B, SPHK1, SLC5A1, TRIB3, CD68, RHOBTB1, ALK, APOC4-APOC2, MIR146A, MLXIPL, ITGB2, NUPR1, MT-TF, DGKB, GPC4, SOD3, SORCS1, NPPA, SLC19A2, ADORA1, PPP1R3C,
MAP4K4, HMGA1, FOXM1, MTHFR, MIER1, SLC9C1, GALNT2, SPRY2, VPS13C, TOMM40, MTTP, GGTLC4P, ABCA1, TTR, UGT1A1, AGT, NLRX1, ABCC2, PSAT1, POLDIP2, SFRP4, OR2AG1, IL23A, CYB5A, BW62,
BBS10, ADAM28, RRAD, PRC1-AS1, ADIPOQ, BEAN1, CDK5, ST3GAL4, C5orf67, PFKFB2, IL4R, CYP1A1, PDHB, MCC, GGTLC3, SULT1A1, LIAS, UGT1A, MIR187, NEIL3, IL18R1, MIR151A, MMP26, NFE2L2, ILK,
BCL2L11, RASGRP1, STX4, SLC2A2, DCN, SLC9B2, ERVK-18, ALOX12, AMACR, MIR17HG, CRTC2, PPIL6, SLC2A10, LPL, XPR1, F2, SLC39A10, NEUROD4, NR1I2, STMN1, TXNRD3, TXNIP, GPR39, RMC1, PTGDS,
SLC22A2, CTF1, DGAT1, PLCG1, ATN1, CDC123, RNF19A, ABCG1, CRK, ZZEF1, OLR1, THADA, SP6, ANGPTL4, VCAM1, PRR5L, GPR61, PROX1, PCBD1, ABCA4, PRKN, CALM1, NLRP3, SREBF1, HSD11B1,
TRAF6, NR1H2, AMY2A, PEG3, ZFAND3, GSK3B, MAFA, INTS8, ADRB2, UTS2, KLF14, USP36, HSPG2, RPL14, CISH, CYP2A6, BEST3, SPP1, IL22, ALMS1, CPLX1, COL3A1, GSTA1, EHMT2, ANK2,
RFC2, CDK11A, BICC1, IRS4, PER1, SLC22A1, DNAH8, UBE3C, S100A6, SLC47A1, DISC1, CCDC92, INTU, FAT1, SSTR4, HK2, ITGA2B, SCN1B, ARNT, G6PD, PTPRN2, ARX, CDKN2A, CEL, YBX1,
FKBP5, TRPM2, SCARB1, SIRT2, MTSS1, SEPTIN5, NR1H4, TMBIM4, SLC41A2, SLC1A7, WRN, CXCL5, FOXP1, TREH, AKR1A1, PDSS2, GLRX5, ESR1, MAPK1, SIK2, HSD17B3, EHD1, MIR30D, EXT1, BMAL2,
CCNL1, S100A8, ESRRA, PGR-AS1, PCNT, MGAT2, ADIPOR1, EEF1A2, ZSCAN20, GSTP1, STX5, MTNR1A, MIR222, ANKRD55, NAMPT, ZSWIM3, RPS6KB1, SLC2A1, SYT4, CAMK2G, DUSP6, PARP1, RNF10, IL37, SORL1,
RREB1, MLXIP, CAMK1D, KLF10, FN1, ZC3HC1, CDKN3, LNPEP, RNF6, PTPRD, GPBAR1, TLE1, NR5A1, CASP3, S100A9, KCNJ10, MIR1301, AR, CYB5R4, SELENOS, CHCHD2P9, ANKK1, CRY2, MIR199A2, PADI1,
PHEX, BMAL1, SHC1, INS-IGF2, CNR2, CCR5, BHMT, MOB2, CCN2, SRD5A1, MIR221, SLC26A9, FRMD3, LGALS13, AP3S2, LOC105369230, HHEX, HECTD4, GPM6A, MIR27A, UBASH3B, PLA2G1B, PRRC2A, POU2F1, XRCC1,
PKD1, CDKN1C, MMP2, GK, SLC5A2, ADGRL3, KCNJ11, CCL4, CYP11B2, P2RY12, DST, NOS2, BTC, KLF11, KLK1, GH1, IL17D, KPNA1, TADA2A, MTR, ACE, SARDH, DEFB1, DUSP9, NR1D1,
KRT31, CREB1, SINHCAF, TENM4, PPARGC1B, CCL2, P4HB, MT-TS1, OAS1, MIR4516, CLIP2, MSC, KIR3DL1, MYH9, DEFA3, SIRT1, KNG1, KCNJ4, CAMKK2, PPARD, GLO1, IL6R, GAPDH, PITPNC1, MIR127,
GCH1, CALCA, TEK, THSD4, APOD, SORT1, ACAA1, PNPLA3, LRP1, ARHGEF11, FAM78B, PFKM, LIPE, USF1, FOXD3, MPI, SLC30A6, MPST, EXOC6, TGFB1, FADS3, MME, ACP1, PRKAG2, DEFA1,
HMOX1, TSBP1, LIN28A, GREM1, G0S2, MPHOSPH9, PSMD9, FABP6, CAV2, SLC16A11, SREBF2, TIMP1, G6PC2, CLN8, ALDOB, USP2, MRPL12, LINC01339, PCSK1, PDX1, GPR55, PPP2CA, NR2E1, TLR3, CYP17A1,
SLC22A3, MIR1307, LEPR, CHRNA4, DPP4, KCNJ6, MIRLET7D, DNAJB3P, PRKAB2, CAMP, MTHFD1, CD40LG, PGC, ADRB3, NR1I3, COL8A1, DDIT3, PCLO, MIR4482, HLA-A, GAD2, SDHB, TBC1D4, GNAO1, MIR1908,
GLIS3, HNP1, UGCG, RBPJL, USP9X, CEBPB, SACM1L, VSNL1, SORBS1, HMG20A, TTLL8, FASN, PCNX2, AOC3, ADD1, RANGAP1, KCNJ1, MT-ND5, CACNA1C, MIR199A1, SPON2, NPR1, SYT11, BRCA2, PRKCB,
MFN2, RAPSN, NPC1, LDHA, COX5B, CILP2, INPPL1, GLYAT, SELENBP1, MIR744, TRPM1, CBS, STAT5A, DDAH1, LIF, LTF, TRPM5, GYG1, RNLS, CD59, ATF3, L3MBTL3, HNF1B, TRPM4, IDE,
LIN7C, BLZF1, RNU1-1, FNDC5, CLPS, SFTPD, TUB, LPIN2, MAP3K5, LMX1A, SPINK1, BDNF, CPT1B, CCNQ, CFTR, COLEC12, DNASE1, INSIG1, JAK2, BMP7, MIR128-1, AGXT2, VAMP4, TMPRSS6, DMBT1,
MIR181C, MIR377, BCL3, KLF7, GC, ST8SIA4, SCD, TFAM, SLC35B3, MIR1228, BECN1, SLC30A1, UBE2E2-DT, EGFR, MIR6741, PDE3B, DEFB4B, HSPA1B, ACSL1, ARL15, CAPN3, ANK1, HNRNPF, NIF3L1, PLTP,
VDR, RUNX1, MT-TW, COPA, FGB, EDN1, OGA, CEBPA, PRKG1, GLP1R, CDKAL1, MIR30A, STAR, MAFB, SLC9A1, ENTPD1, POU2F3, UCHL1, MKI67, C4B_2, SOAT1, RIMS2, PCDH8, HDAC9, HSD17B10,
MIR144, FLT1, CPE, MUTYH, MIR155, BCHE, CRYZ, TSPAN8, DIANPH, ACVR2B, TERF2, DLL1, RTN1, ADRA2A, TNFSF10, DRD2, ASIP, MIR30E, OGT, NPC1L1, KIR3DL2, PLA2G2A, PNPLA2, PON2, HSPA2,
CTSL, PGAP3, MAPK8IP1, RARRES2, MIR29B2, MT-TK, FADS1, DSPP, MSH3, TRPM7, GPC5, HCCS, ADH1C, CDKN2B-AS1, CLIP1, PDCD1, GYS1, MIR1226, EIF4A2, NOD1, NR1H3, TACR3, QRSL1, AD7, MT2A,
CBR3, SOCS1, NT5C3A, PEA15, ESRRG, CD36, CHEK2, FLAD1, HYOU1, SLC2A4, IL10, ZFP69, PER2, GLP2R, ACAD8, MAEA, CHDH, VEGFA, IL20, LCN2, PTPN22, ALX4, NOS3, MIR320A, GGTLC5P,
CPB2, MIR92B, KMT2A, ID1, ACE2, CD4, MIR215, ARHGEF12, RPN2, TCF19, PIK3CA, MMP14, XYLT2, AANAT, CCK, SOD2, PROX1-AS1, APOA1, HFE, GSTK1, AGTR2, HSD3B1, ICAM1, MIR3173, COMT,
KRT16, LRPPRC, FABP2, UCP1, HIPK3, HMBS, PMM2, DEFB103A, CHST3, BLK, MIR126, BCL2L1, SLCO1B1, MUSK, AK1, SPARC, UBE2E2, ACAD10, ATF7IP, STXBP5L, NLRP6, IMPA1, IL17REL, TP53, CD300LG,
HAMP, CXCR1, CCL5, CD44, HMGA1P8, NFATC1, RIPK2, PTK2B, EXOG, MAOA, POU5F1, CRHR1, APOA4, PRRX1, TLE3, SIRT6, GNE, OXCT1, PTEN, GNPDA2, SPPL3, LYPLAL1, MIR141, PSMB6, CACNA1D,
SLC41A1, HBA1, C1QTNF9, CNDP2, GDF3, SUGP1, FGF23, MIR409, TFAP2A, SLC30A10, ACKR3, PRDM16, PTPRN, HLA-DQB2, ROMO1, AGMO, LAMA1, PDIA2, IGF2, CXCR4, APOC4, KIF6, TNFAIP3, PLAT, PABPC4,
ADAMTS9-AS2, C4A, LPAL2, UVSSA, IGFBP1, IL15, CMA1, TGM2, BCL2, ADA2, SETD7, LDLR, SLC2A5, PBX4, HSPA5, SLC12A3, CERS6, TMEM154, CNBP, HLA-DMB, APOC2, SF1, CELF4, BRAF, PTMA,
NRG4, NPPB, SCGN, RNASEK, GAD1, MIR214, AVP, SIRT1-AS, AKT1, PIK3C2A, GPT, CCKAR, GRB14, SOX13, ROS1, CASP7, COBL, GPX1, DARS1, NOG, CCR1, ACOT2, PPIG, FGF14, MIF,
PRRT2, MAGEE1, IL1A, ADRA2B, TFRC, MIR182, UTS2R, TYMP, LPIN1, CYP2C9, IMMP2L, ADCY5, FADS2, SUMO4, ALOX5AP, BACH2, CRP, ANXA6, GRAP2, RPGRIP1L, FHIT, SI, MIR1296, PIK3R1, THRAP3,
ADM, SGSM3, GRB10, GNGT2, TNFSF14, GORASP2, SIRT3, RASD1, POMGNT1, ATP10A, MSTN, TNF, HLA-DQA1, CREM, PRKCI, CLDN19, PPARGC1A, PIK3CB, LBX1, UBE2Z, ISYNA1, MIR1260B, CYP2B6, MT-ND1, MAN1A1,
CAT, TMEM132A, GSTA4, TCIRG1, MT-TL1, BRS3, KDR, KCNMB1, FABP5, ABHD6, PRKAA2, PRKCZ, NUCB2, EIF3F, STRA6, BAZ1B, AHSA1, MIR192, CYP2E1, HNF4A-AS1, ERBB4, DEFB4A, MIR98, UGT1A6, RAB3GAP1,
IGFBP5, RELA, CNR1, KSR2, OR10A4, POU2F2, STEAP4, MIR22, REG1A, NIDDM2, TPCN2, TIMD4, MT-TH, C5, INSR, AKR1B1, DOK5, PRKAB1, CDO1, MC3R, P2RX7, HIF1A, PHLPP1, HRC, EHMT1,
DBI, AGRP, OSM, TM6SF2, PC, TEP1, MARCHF8, CYP1B1, BPI, BCAR1, PPARG, KCNU1, MLYCD, PHOX2A, ALOX15, TXN2, TFAP2B, LY96, LRP1B, TCHP, MIR1306, PPP1R37, FBN2, VLDLR, TSHZ1,
STAT5B, MBL3P, APPL1, ABCC8, TLL1, XBP1P1, NEUROG3, BFAR, NISCH, SMAD7, CARTPT, MGLL, FETUB, UCP3, PRMT1, COASY, HSPA4, ABCG8, ISG20, EBP, ELAVL2, HLA-DRB1, OCA2, MIF-AS1, IGF2R,
SAGE1, NPY, DHCR7, SMIM43, ARRB2, SLCO6A1, MRS2, GPR42, AZGP1, POLA1, SELL, SORD, ARHGAP15, APP, GPR35, PRIM2, DNM1L, ELN, FABP4, CHRM3, MICA, NDUFAF6, TERF2IP, HLA-DQB1, C3,
CTBP1, PIK3C2G, TIPARP, AAVS1, ONECUT1, MIR223, CXCR6, RNU6-392P, GRK5, SRC, GADD45GIP1, LINC00824, KMT5AP1, MIR200A, SLCO4C1, NTRK1, DUSP12, HMGCR, APOA2, TFB1M, ZNF101, EDNRB, IDDM16, HCRT, AIMP2,
HLA-DMA, TGFBR3, MMP8, ALDH3B1, LEP, BACE2, CYP3A5, CST3, SLC12A9, GIPR, HTR2A, GJA1, IL12B, SLC39A3, MT-TQ, PTPN1, IGF2BP2, SELP, TNFSF12-TNFSF13, PARL, HSPA1A, CCR2, STK11, PEX5L, DAG1,
TRH, SDC2, MADD, F7, SLCO1B3, SGSM2, ALDH2, IFNG, ADAM17, VIPR1, TRPM6, MIR29B1, KCNK16, HMGA2, VPS26A, SERPING1, IL2, HTR2C, MMP7, ATP2A3, SESN3, CYP19A1, SLC2A11, VPS35, ELMO1,
APOB, AHI1-DT, MGAM, MT1A, MAP1LC3A, PGF, PTPA, SPESP1, KLHL42, KCNC4, MACF1, MIR939, PIK3CG, CDKN2B, ERO1A, SLC16A13, LPAR2, FFAR4, GRB2, PPIA, FOXO1, CAPN5, PLIN1, KL, SLC25A3,
CYP2C19, MIR2116, C1QTNF1, GORAB, CTBP1-DT, JAK1, KCNJ3, TRPC6, INS, PRC1, MAT1A, FBXL7, NRXN3, CDKN1B, TF, FANCD2, AGER, CASP12, DHX40, VASH1, UGT2B15, CHI3L1, C4B, H6PD, MIR23A,
PADI4, PTGES2, BCR, KLF15, CFD, FFAR1, DDAH2, F3, STAT3, CSHL1, IL1RN, NT5C2, GIP, TGFBI, IFNL3, BTN2A1, HNF4A, CYP1A2, GAA, DNMT1, VGF, PKLR, PDK2, MIR29A, BLM,
AHSG, CX3CR1, AKT2, PYY, PCSK2, FOXO6, SLC30A7, IL17A, LRFN2, PIK3CD, GAS6, CYP11A1, SLC39A7, GATAD2A, HADH, ZMIZ1, SETD2, ATP6AP2, TADA1, CD38, CELSR1, MT-TS2, CDX2, SDF2L1, MGST3,
APRT, SGK1, SELENOP, AKT3, MIR432, ARID5B, BGN, PALLD, STN1, PTPRVP, FEM1B, MCM6, PVT1, MED25, CMIP, TOX, RBM19, GCK, VTN, CD163, CLU, NCOA6, REL, GCG, TNFSF12,
MIR34A, UMOD, FABP1, ADRA1A, GCKR, MT-CO2, GLUL, MIR885, MSX2, CTLA4, SLC67A2, MIR205, BAD, MRPS35, ALDH6A1, COX7A1, TMEM18, ITGB3, GGTA2P, CD33, MMP3, LPP, FGF2, PON1, PLA2G10,
LINGO2, LMNA, SMAD4, CNTLN, PTPRS, MEF2A, AOC2, MSH2, SNAP25, SNRNP70, MASP1, THEM4, EPOR, ME1, TRAF3, TNFRSF1B, FTO, TUBB4B, FAM234A, MIR1260A

Gene set: Diabetes Mellitus, Non-Insulin-Dependent
